Organism: Drosophila melanogaster
Source: FlyEnrichr library GO Biological Process GeneRIF
Set type: genes linked to the term through PubMed papers that mention both

Genes (15):
dpp crb TrpA1 Pld hpo Rab5 Rh6 Rh7 BEAF-32 Fmr1 Actbeta PIP4K Rh5 ninaE trp

Set: rhodopsin biosynthetic process (GO:0016063)
